Organism: Homo sapiens
Source: miEAA, miRTarBase mature

microRNAs (3):
- hsa-miR-375-3p
- hsa-miR-335-5p
- hsa-miR-122-5p

microRNA set: TBX19
